Organism: Bos taurus
Source: Gene Ontology annotations
Aspect: molecular function
Evidence codes: IBA biological aspect of ancestor; IEA electronic annotation; ISS sequence or structural similarity

Genes annotated directly (2):
- CHAC2: enables, IEA; ISS; IBA
- CHAC1: enables, IEA

GO term: glutathione specific gamma-glutamylcyclotransferase activity
Catalysis of the reaction: glutathione = 5-oxoproline + L-cysteinylglycine.
Identifier: GO:0061928
Parent terms: is a amidine-lyase activity
